GO Biological Process Annotations 2015
Organism: Homo sapiens
Source: Harmonizome

## positive regulation of single-stranded telomeric dna binding
Any process that increases the frequency, rate or extent of single-stranded telomeric DNA binding. (Gene Ontology, GO_0060381)
Genes: ACD

## regulation of metanephric mesenchymal cell migration by platelet-derived growth factor receptor-beta signaling pathway
Any process that modulates the frequency, rate or extent of regulation of metanephric mesenchymal cell migration, by platelet-derived growth factor receptor-beta signaling pathway. (Gene Ontology, GO_1900238)
Genes: PDGFA, PDGFB, PDGFRB

## positive regulation of transcription from rna polymerase ii promoter involved in myocardial precursor cell differentiation
Any process that increases the frequency, rate or extent of transcription from an RNA polymerase II promoter that contributes to the differentiation of a myocardial precursor cell. (Gene Ontology, GO_0003257)
Genes: GREM1, MYOCD, SRF, TBXT

## regulation of pri-mirna transcription from rna polymerase ii promoter
Any process that modulates the frequency, rate or extent of pri-miRNA transcription from RNA polymerase II promoter. (Gene Ontology, GO_1902893)
Genes: GNL3, SMARCA4, TERT

## regulation of lipid transport by negative regulation of transcription from rna polymerase ii promoter
Any process that modulates the frequency, rate or extent of lipid transport by stopping, preventing, or reducing the frequency, rate or extent of transcription from an RNA polymerase II promoter. (Gene Ontology, GO_0072368)
Genes: NCOR1, SREBF2

## regulation of transcription from rna polymerase ii promoter by galactose
Any process involving galactose that modulates the frequency, rate or extent of transcription from an RNA polymerase II promoter. (Gene Ontology, GO_0000431)
Genes: NCOA1

## exit from mitosis
The cell cycle process where a cell leaves M phase. M phase is the part of the mitotic cell cycle during which mitosis and cytokinesis take place. (Gene Ontology, GO_0010458)
Genes: CLASP1, CTDP1, EPS8, PPP2R2D, UBE2C, UBE2S

## glucocorticoid receptor signaling pathway
Any series of molecular signals generated as a consequence of a glucocorticoid binding to its receptor. (Gene Ontology, GO_0042921)
Genes: ARID1A, CALR, NCOA6, NEDD4, NR3C1, YWHAH

## luteinization
The set of processes resulting in differentiation of theca and granulosa cells into luteal cells and in the formation of a corpus luteum after ovulation. (Gene Ontology, GO_0001553)
Genes: NR5A1, PDGFRA, PLEKHA1, SGPL1, STAT5A, STAT5B

## cytoplasmic sequestering of nf-kappab
The selective interaction of the transcription factor NF-kappaB with specific molecules in the cytoplasm, thereby inhibiting its translocation into the nucleus. (Gene Ontology, GO_0007253)
Genes: CCDC22, FAF1, G3BP2, IL10, NFKBIA, PSMD10

## response to leucine
Any process that results in a change in state or activity of a cell or an organism (in terms of movement, secretion, enzyme production, gene expression, etc.) as a result of a leucine stimulus. (Gene Ontology, GO_0043201)
Genes: PDX1, PIK3C3, PPARGC1A, RPS6KB1, UBR1, UBR2

## vascular smooth muscle cell differentiation
The process in which a relatively unspecialized cell acquires specialized features of a vascular smooth muscle cell. (Gene Ontology, GO_0035886)
Genes: GATA6, MESP1, PITX2, SMARCA2, SMARCA4, SRF

## neural retina development
The progression of the neural retina over time from its initial formation to the mature structure. The neural retina is the part of the retina that contains neurons and photoreceptor cells. (Gene Ontology, GO_0003407)
Genes: ACTL6A, ATOH7, CASP2, GPM6A, SMARCA4, SMARCD3

## response to fructose
Any process that results in a change in state or activity of a cell or an organism (in terms of movement, secretion, enzyme production, gene expression, etc.) as a result of a fructose stimulus. (Gene Ontology, GO_0009750)
Genes: GCKR, PTGS2, SLC26A6, SLC2A5, SLC34A2, XBP1

## regulation of protein k63-linked ubiquitination
Any process that modulates the frequency, rate or extent of protein K63-linked ubiquitination. (Gene Ontology, GO_1900044)
Genes: BIRC2, OTUB1, PARP10, SASH1, TRIP12, UBR5

## cadmium ion transmembrane transport
A process in which a cadmium ion is transported from one side of a membrane to the other by means of some agent such as a transporter or pore. (Gene Ontology, GO_0070574)
Genes: SLC11A1, SLC11A2, SLC30A1, SLC39A8

